Set: PMC3526649-pone.0051806.pdf-2-Up Regulated
Species: Homo sapiens
Database: Enrichr library Rummagene signatures
Study: PMC3526649
Set type: gene sets mined from supplementary tables of open-access papers
Resource: https://rummagene.com/

Labelled up (34):
- MAF (MAF bZIP transcription factor)
- TRIM49D2 (tripartite motif containing 49D2)
- SERPINE2 (serpin family E member 2)
- SERPINB4 (serpin family B member 4)
- AKR1C2 (aldo-keto reductase family 1 member C2)
- SRPX (sushi repeat containing protein X-linked)
- TRIM64C (tripartite motif containing 64C)
- VIM (vimentin)
- TRIM51 (tripartite motif-containing 51)
- AKR1C4 (aldo-keto reductase family 1 member C4)
- TRIM49C (tripartite motif containing 49C)
- TRIM51G (tripartite motif-containing 51G)
- BAAT (bile acid-CoA:amino acid N-acyltransferase)
- SERPINB3 (serpin family B member 3)
- MFAP5 (microfibril associated protein 5)
- DLGAP2 (DLG associated protein 2)
- ANO7 (anoctamin 7)
- AKR1C1 (aldo-keto reductase family 1 member C1)
- TRIM77 (tripartite motif containing 77)
- KRT16 (keratin 16)
- AKR1C3 (aldo-keto reductase family 1 member C3)
- TRIM49D1 (tripartite motif containing 49D1)
- FCRLA (Fc receptor like A)
- ACAA2 (acetyl-CoA acyltransferase 2)
- TRIM43 (tripartite motif containing 43)
- TRIM49 (tripartite motif containing 49)
- DOCK4 (dedicator of cytokinesis 4)
- SCN2B (sodium voltage-gated channel beta subunit 2)
- TRIM49B (tripartite motif containing 49B)
- TRIM64B (tripartite motif containing 64B)
- HMOX1 (heme oxygenase 1)
- TRIM64 (tripartite motif containing 64)
- TRIM43B (tripartite motif containing 43B)
- HSPB3 (heat shock protein family B (small) member 3)
